Lymph Node Tuberculosis
Homo sapiens, DisGeNET, all sources

UMLS: C0041316
Class: Disease or Syndrome

Score below 0.1, mostly text-mined (33):
- IL1B (interleukin 1 beta)
- IL10 (interleukin 10)
- IL18 (interleukin 18)
- IL22 (interleukin 22)
- IL1A (interleukin 1 alpha)
- IL13 (interleukin 13)
- IL17A (interleukin 17A)
- TNF (tumor necrosis factor)
- VEGFA (vascular endothelial growth factor A)
- IL17F (interleukin 17F)
- ANGPT2 (angiopoietin 2)
- VPS51 (VPS51 subunit of GARP complex)
- CSE1L (chromosome segregation 1 like)
- CSF2 (colony stimulating factor 2)
- CTNND1 (catenin delta 1)
- EGF (epidermal growth factor)
- SP110 (SP110 nuclear body protein)
- IFNG (interferon gamma)
- IL2 (interleukin 2)
- IL4 (interleukin 4)
- IL5 (interleukin 5)
- TEK (TEK receptor tyrosine kinase)
- VEGFC (vascular endothelial growth factor C)
- TNFSF13 (TNF superfamily member 13)
- BCAR1 (BCAR1 scaffold protein, Cas family member)
- ANP32B (acidic nuclear phosphoprotein 32 family member B)
- TNFSF13B (TNF superfamily member 13b)
- SMUG1 (single-strand-selective monofunctional uracil-DNA glycosylase 1)
- RHOF (ras homolog family member F, filopodia associated)
- AICDA (activation induced cytidine deaminase)
- NOD2 (nucleotide binding oligomerization domain containing 2)
- RNF34 (ring finger protein 34)
- TMX2-CTNND1 (TMX2-CTNND1 readthrough (NMD candidate))
